Organism: Mus musculus
Source: RegNetwork

Targets (2):
- Dennd1a (DENN domain containing 1A)
- Dennd1c (DENN domain containing 1C)

Regulator: Dennd4a (DENN domain containing 4A)
